Gene set: positive regulation of gastrulation
Species: Homo sapiens
Database: Harmonizome dataset GO Biological Process Annotations 2023
Description: Any process that activates or increases the frequency, rate or extent of gastrulation. (Gene Ontology, GO_2000543)
Link: http://amigo.geneontology.org/amigo/term/GO_2000543
Set type: biological process
Association: gene-biological process associations from curated gene annotations
Measurement: association by literature curation

Genes (7):
FOXA2, LHX1, OTX2, OXSR1, RACK1, SCX, TENM4
